Set: Glioblastoma
Species: Homo sapiens
Database: Harmonizome dataset DISEASES Experimental Gene-Disease Association Evidence Scores 2025
Set type: disease
Association: gene-disease associations by integrating evidence from experimental studies
Measurement: genetic association by data aggregation from genome-wide association and other genetic association studies

Genes (57):
TERT SLC6A18 CLPTM1L SLC6A19 EGFR RTEL1 SLC2A4RG ZGPAT STMN3 GMEB2 ZBTB46 LIME1 ARFRP1 TNFRSF6B CDKN2B DMRTA1 CDKN2A WRAP53 ATP1B2 CD68 DNAH2 MPDU1 FXR2 EFNB3 SAT2
EIF4A1 SOX15 SHBG TP53 MTAP SENP3 TENT4B HEATR3 CNEP1R1 GSDMC POLR2F SOX10 PLA2G6 SLC16A8 BAIAP2L2 PICK1 SEC61G FAM181B CACHD1 JAK1 RAVER2 RFX4 TCP11L2 POLR3B NPRL3
POLR3K HBZ HBA2 HBM MPG RHBDF1 SNRNP25
